Organism: Homo sapiens
Source: TransmiR v3, ChIP-seq

Level 1: binding at a predicted promoter (6):
hsa-mir-12136, hsa-mir-1302-10, hsa-mir-1302-3, hsa-mir-4793, hsa-mir-6859-2, hsa-mir-7-3

Level 2: binding at a promoter supported by high-throughput data (8):
- hsa-mir-1914
- hsa-mir-3680-1
- hsa-mir-4485
- hsa-mir-4727
- hsa-mir-5001
- hsa-mir-647
- hsa-mir-6723
- hsa-mir-6859-3

Transcription factor: UBP1 (upstream binding protein 1)
